medulla intrinsic neuron Mi10
Drosophila melanogaster, Alliance of Genome Resources curated wild-type expression

Medulla intrinsic neuron with both fine and bleb-type arborizations in medulla layers M3, M4, M5 and M8, but with only fine arborizations in medulla layer M9. It is a GABAergic neuron.

Identifier: FBbt:00003785
Synonyms: medullary intrinsic neuron Mi10; medullary intrinsic neuron Mi10a; Mi10; Mi10a
Parent terms: is a medulla intrinsic columnar neuron; is a adult GABAergic neuron

Genes expressed here (2):
- DIP-eta (Dpr-interacting protein eta): (adult stage, in situ reporter) PMID:30467080
- vvl (ventral veins lacking): (larval stage, immunohistochemistry) PMID:23783517
